Gene set: CEBPB 24764292 ChIP-Seq MC3T3 Mouse
Species: Mus musculus
Database: Enrichr library ChEA 2022
Study: PMID:24764292
Set type: target genes near binding peaks of a transcription factor in ChIP experiments
Resource: https://maayanlab.cloud/chea3/

Genes (1461):
Aarsd1, Abcb6, Abcc10, Abcf1, Abhd8, Abl2, Abt1, Abtb2, Acap2, Acot2, Acp1, Acsf2, Acsl1, Acsl5, Actb, Actg1, Adamts14, Adamts1, Adamtsl5, Adk, Ado, Aen, Aff1, Agap1, Agbl3,
Ager, Agfg1, Agl, Akap1, Akap9, Akt2, Alas2, Aldh16a1, Alkbh4, Amfr, Amigo2, Amt, Anapc2, Ank3, Ankhd1, Ankle1, Ankmy2, Ankrd1, Ankrd11, Ankrd12, Ankrd2, Ankrd23, Ankrd26, Ankrd34a, Ankrd49,
Ankrd50, Ankrd53, Ankrd61, Anpep, Aoc2, Ap2a2, Ap2m1, Ap4s1, Apba3, Apbb3, Apc, Apc2, Apex1, Aph1a, Arap1, Arf6, Arhgap10, Arhgef10, Arhgef19, Arid3a, Arl15, Arl2, Arl2bp, Arl4c, Arl6ip5,
Armcx1, Armcx2, Arrdc2, Arsa, Dok1, As3mt, Asb3, Ash1l, Ash2l, Asrgl1, Asxl1, Asxl2, Atf6b, Atg5, Atp11b, Atp6v0d1, Atp6v1e1, Atp8b2, Atrn, Atxn10, Atxn7l3, Aurka, Aurkb, B3galt6, B4galnt1,
B4galt2, Bach1, Bach2, Bad, Bag5, Baiap2, Baiap2l2, Baiap3, Bak1, Bard1, Bbs1, Bbs10, Bbs12, Bcar1, Bckdha, Bckdk, Bcl2l13, Bcl3, Bcl7b, Bcl9, Bcl9l, Bhlhe40, Bin3, Bloc1s2, Bmi1,
Bmp2k, Bnip3l, Bnipl, Boc, Bola1, Bola2, Brd2, Brix1, Bsg, Btaf1, Btbd3, Btbd6, Btbd9, Btg2, Bud13, Bud31, Bzw1, C1galt1c1, C1qtnf6, Cacna2d1, Camk2n2, Capg, Casd1, Cbr3, Cbx4,
Cbx8, Cby1, Ccdc12, Ccdc124, Ccdc15, Ccdc61, Ccdc78, Ccdc85b, Ccdc86, Ccdc91, Cchcr1, Ccl2, Ccny, Cd151, Cd248, Cd27, Cd2bp2, Cd320, Cdan1, Cdc20, Cdc42se2, Cdca4, Cdh24, Cdk10, Cdk17,
Cdk2ap2, Cdk3, Cdkn1a, Cdkn2aip, Cdkn2c, Cdo1, Cenpo, Cep70, Cep78, Cfl2, Cfp, Cggbp1, Ch25h, Chad, Chchd7, Chd6, Chid1, Chmp1a, Chmp1b, Chmp2a, Chpf, Chst10, Chst14, Chst2, Cisd3,
Clasp2, Clec11a, Clec2d, Clic3, Clp1, Cmpk1, Cnksr3, Cnn2, Cnot2, Cnpy2, Cnrip1, Cnst, Cntln, Col4a1, Commd4, Cops7a, Cox10, Cox5b, Cox7a1, Cox7b, Cox8a, Coxfa4, Cpa1, Cpa4, Cpne3,
Crabp2, Cradd, Creb1, Creld1, Crip2, Crlf2, Cryab, Csf2ra, Csk, Csnk1d, Csnk1g2, Csrp2, Cstb, Cstf2t, Ctdspl, Ctnna1, Ctnnbip1, Ctsl, Ctsw, Ctu1, Ctxn1, Cuedc1, Cuedc2, Cul2, Cul9,
Cxxc1, Cyb561d1, Cyb561d2, Cyb5r1, Cyb5rl, Cyba, Cyc1, Cyp26c1, Cyth1, Cyth2, Cyth3, D2hgdh, Dab2ip, Dag1, Dapp1, Dazap2, Dbndd2, Dbr1, Dcps, Dcun1d5, Dcxr, Ddah2, Ddit4, Ddit4l, Ddx28,
Ddx56, Ddx6, Decr1, Dedd, Derl2, Dgkd, Dhps, Dhrs4, Dhx30, Dis3l, Dlx1, Dlx2, Dlx3, Dlx5, Dmpk, Dnajb1, Dnajb14, Dnajb5, Dnajb7, Dnajb9, Dnajc1, Dnajc13, Dnajc15, Dnajc17, Dnajc24,
Dnajc3, Dnajc30, Dnajc4, Gpt, Dph3, Drap1, Dst, Dstn, Dtd1, Dus3l, Dusp1, Dusp16, Dusp28, Dusp6, Dusp8, Dvl2, Dyrk1b, Ebpl, Ech1, Ecm1, Edc4, Eef1d, Eef2k, Efhd2, Efna4,
Egfl8, Egr1, Egr3, Ehd4, Eif1, Eif2b2, Eif3c, Eif3g, Eif4e3, Eif4g2, Ell, Elof1, Elp4, Emd, Emg1, Entpd4, Ep400, Nbl1, Epb41l2, Epm2aip1, Epn1, Eps8l2, Ercc5, Erh, Erp27,
Erp29, Erp44, Esco1, Etfa, Etv6, Evl, Exosc3, Ext2, Ezh1, F2r, Fabp5, Fadd, Fahd1, Fam110a, Fam117b, Fam162a, Fam20c, Fam32a, Fam3c, Fam53b, Fam98c, Fastkd5, Fbn2, Fbrs, Fbrsl1,
Fbxl12, Fbxl14, Fbxl17, Fbxl6, Fbxo11, Fbxo22, Fbxo25, Fbxo33, Fbxo4, Fbxo48, Fbxo5, Fbxo6, Fbxw4, Fcer1g, Fdxacb1, Fdxr, Fes, Fgf22, Fig4, Fiz1, Fkbp11, Fkbp2, Fkbp5, Fn3k, Fnbp1,
Fntb, Fos, Foxj2, Foxj3, Foxl2, Foxo4, Frs2, Fscn3, Fsd1l, Fst, Fth1, Fundc1, FUT10, Fxyd4, Rufy3, Fzd1, Fzd2, Fzd6, Fzd7, Fzd8, Gabpb1, Gadd45a, Gadd45b, Gadd45g, Galk1,
Galnt10, Galnt11, Galnt4, Galr3, Gapdhs, Garnl3, Gas1, Gas2, Gas2l1, Gatad2a, Gcc1, Gcdh, Gcnt7, Gdf1, Gfer, Ghdc, Ghrl, Gigyf1, Glis2, Glt8d1, Cycs, Gmeb1, Gmip, Gmppb, Gmpr2,
Gnl1, Gnpnat1, Gnptg, Gnrh1, Golph3, Gon4l, Gopc, Gp1bb, Gpaa1, Gpc4, Gpd1, Gpha2, Gpn2, Gpr107, Gpr108, Gpr146, Gpr161, Gpr21, Gps2, Gpx8, Gramd1b, Grb10, Grin2c, Grina, Gsg1,
Gsk3b, Gstm5, Gsto2, Gstp1, Gtf2a2, Gtf2h3, Gtf2ird1, Gtf2ird2, Gtpbp1, Gtpbp6, Guk1, Gypc, Gzmm, H6pd, Haghl, Has1, Ppox, Hdac11, Hdhd3, Hebp1, Herc6, Herpud1, Hes1, Hes6, Hexa,
Hexim1, Hexim2, Hgs, Hhex, Higd1a, Hint1, Hipk1, Hipk3, Hira, Hivep1, Hlx, Hmbs, Hmg20b, Hmgb2, Hmgn1, Hmox1, Hnrnpa0, Hnrnph2, Hnrnpk, Homez, Hoxa2, Hpn, Hps6, Hsbp1, Hsd17b4,
Hsf4, Hsf5, Hsp90aa1, Hspb9, Hspbap1, Htr2b, Htt, Hus1b, Hyal2, Hyal3, Hyls1, Id4, Ide, Idi1, Ier5, Iffo1, Ifitm5, Ift122, Ift172, Ift70b, Ift74, Imp3, Ikzf5, Il17c, Il18bp,
Il3ra, Imp4, Impact, Incenp, Ing2, Ing4, Ino80, Inpp5e, Insig1, Insig2, Ints9, Ip6k1, Ip6k2, Ipmk, Ipo4, Ipo8, Irak3, Irf2, Irf2bp1, Irgq, Irx2, Iscu, Itgb1bp2, Itpr1, Itpripl2,
Itsn1, Jagn1, Jak2, Jak3, Josd2, Jun, Jund, Kazald1, Kbtbd11, Kbtbd7, Kbtbd8, Elk1, Kcnj13, Kcnj14, Kcnrg, Kctd11, Kctd12, Kctd5, Kdm3a, Khk, Kif3b, Kifap3, Klf2, Klf4, Klf6,
Klhdc8a, Klhdc8b, Klhdc9, Klhl18, Klhl9, Kpnb1, Krabd3, Krt10, Krtap1-5, Lag3, Laptm4a, Lat, Layn, Lclat1, Lcmt2, Ldb1, Ldha, Leng9, Lgals1, Lgr4, Lhb, Lhx6, Lig4, Lims1, Lin37,
Lipt2, Llgl2, Llph, Lpar6, Sap25, Lrfn4, Lrp10, Lrp5, Lrrc14, Lrrfip1, Lrrtm2, Lsm10, Lsm4, Lsm5, Lsm7, Ltbr, Luc7l2, Lum, Lynx1, Lyplal1, Lyrm2, Mab21l1, Maged1, Maged2, Magee1,
Bap1, Magoh, Mamdc4, Map3k4, Mapk12, Mapk6, Mapkapk3, Marveld1, Mbd3, Lpcat4, Mbtps1, Mcat, Mcm3ap, Mcph1, Mdp1, Med10, Med11, Med16, Med18, Med22, Med31, Med6, Med7, Megf8, Metrnl,
Mex3a, Mex3b, Mex3d, Mfrp, Mgat4a, Mgat4b, Mgp, Mib1, Mid2, Midn, Mif, Miip, Mink1, Mkln1, Mknk2, Mlh3, Mlycd, Mmp28, Mocs3, Mon2, Mospd3, Mov10, Mpst, Mpv17l, Mpv17l2,
Mrfap1, Mri1, Mrm1, Mrpl11, Mrpl17, Mrpl30, Mrpl32, Mrpl34, Mrpl36, Mrpl40, Mrpl44, Mrpl50, Mrpl51, Mrpl53, Mrpl55, Mrpl9, Mrps15, Mrps2, Mrps21, Mrps23, Mrps24, Mrps26, Mrps28, Mrs2, Msh4,
Msl2, Msmp, Msto1, Mta2, Psap, Mthfd2l, Mtmr6, Mtrf1, Mtss1, Mtx2, Mul1, Mvp, Mxd1, Mxra8, Myadm, Mycbp, Myd88, Nmi, Myo1g, N4bp2, Naa10, Naa15, Naif1, Nap1l5, Nat14,
Nat9, Nav1, Nck1, Ncoa3, Ncoa4, Ncoa6, Ncoa7, Ncs1, Ndfip1, Ndufa1, Ndufa11, Ndufa2, Ndufa7, Ndufaf4, Ndufb8, Ndufc1, Ndufs7, Ndufs8, Nek1, Nek7, Neu1, Nf2, Nfkb1, Nfkb2, Nfkbia,
Nfkbiz, Ngrn, Nherf2, Nhsl1, Nit2, Nkiras2, Nlk, Nmt2, Nod1, Nol12, Myc, Nolc1, Nop10, Nox4, Noxo1, Nphp1, Nr1d1, Nr2c2, Nr2c2ap, Sf1, Nrbp2, Nsa2, Nt5dc2, Nubp2, Nudt19,
Nudt2, Nudt7, Nudt9, Nup50, Ocel1, Odc1, Ogg1, Omd, Opa1, Opa3, Optn, Id3, Osbpl1a, Osbpl2, Osbpl7, Osr1, Ostf1, Otub1, Otud5, Otx1, Ovca2, Oxa1l, Oxr1, Oxsm, Pabpn1,
Pak4, Pank1, Paqr4, Paqr7, Pard3, Pard6a, Parp10, Patl1, Pcbd2, Pcdhga10, Pcdhga11, Pcdhga12, Pcdhga5, Pcdhgb5, Pcgf1, Pcgf5, Pcmtd1, Pcna, Pcolce, Pctp, Pcyt1a, Pde4a, Pdf, Pdgfa, Pdhx,
Pdp2, Pdpk1, Pdss2, Pdxdc1, Pdxp, Pdzd11, Pebp1, Peli1, Pelo, Pex12, Pgp, Phf1, Phf3, Phf5a, Phf8, Phkb, Phkg1, Phlda1, Phlda3, Pi4ka, Picalm, Pigc, Pigm, Pigo, Pigp,
Pik3c2a, Pim1, Pip5k1c, Pir, Pisd, Pknox1, Plaa, Plagl1, Plau, Plcb1, Plcd3, Plekha2, Plekha8, Plekhg3, Plekhg4, Plekhg5, Plekhn1, Plekho1, Plin1, Plin4, Plp1, Plscr3, Plxnb1, Plxnb2, Pmf1,
Pms1, Pnkd, Pnldc1, Pnma1, Pnn, Pnpla8, Pnrc1, Pofut1, Pogz, Pold1, Pold4, Pole3, Poll, Poln, Polr2e, Polr2g, Polr2h, Polr3b, Polr3d, Pomt2, Pop7, Pou6f1, Ppa2, Ppargc1b, Ppcs,
Ppfibp2, Ppip5k1, Ppp1r15a, Ppp1r3c, Ppp2cb, Ppp2r5c, Praf2, Prdm10, Prdm11, Preb, Prkaa1, Prkar2b, Prkcd, Prkce, Pkd2, Prkrip1, Prmt2, Prmt6, Proca1, Prpf31, Prrg2, Prrt2, Pskh1, Psma4, Psmb1,
Psmb6, Psmb8, Psmc3ip, Psmc4, Psmd10, Psmd8, Psme1, Psmg1, Psmg3, Pspn, Pstk, Ptbp1, Ptges2, Ptk2, Ptma, Ptpn11, Ptpn12, Ptpn4, Ptpn9, Ptprcap, Ptrh1, Pts, Pttg1, Ptx3, Pxdn,
Pycr1, Pycr2, Pygo2, Qpctl, R3hdm1, Rab13, Rab1b, Rab25, Rab27a, Rab27b, Rab30, Rab3a, Rab3gap1, Rab5b, Rab8b, Rabggta, Rac3, Rad23a, Rai14, Ralgapb, Ran, Rap2a, Rap2b, Rasal2, Rassf8,
Rb1, Rbak, Rbks, Rbm10, Rbm8a, Rbms2, Rbx1, Rcor3, Rdm1, Reep4, Rem1, Repin1, Reps1, Rfk, Rftn2, Rfx3, Rfx5, Rfxap, Rgs12, Rhbdd3, Rhob, Rhobtb1, Rhobtb3, Rhot2, Rilpl1,
Rin1, Rin2, Ring1, Rlf, Rnaseh2a, Rnaseh2c, Rnf115, Rnf135, Zfp36, Rnf167, Rnf181, Rnf217, Rnf4, Rnf5, Rngtt, Rnpepl1, Ror1, Rpa3, Rpap2, Rpia, Rpl10a, Rpl14, Rpl15, Rpl19, Rpl22,
Rpl27, Rpl29, Rpl31, Rpl34, Rpl36a, Rpl36al, Rpl38, Rpl6, Rpl7, Rpl7l1, Rplp2, Rps10, Rps12, Rps14, Rps15, Rps19, Rps20, Rps25, Rps26, Rps27, Rps29, Rps4x, Rps6, Rps7, Rps9, Rpsa,
Rpusd1, Rpusd2, Rras, Rrh, Rrp15, Rrp1b, Rrp7a, Rrp9, Rsad1, Rsph9, Rtf1, Rwdd3, Rxra, Rxrb, S100a11, S100a5, Safb2, Sap30, Sars2, Sat1, Sbk1, Sbno2, Sbsn, Scamp3, Scarb1,
Scfd2, Scrn2, Sdcbp, Sdhaf2, Sdhd, Sec11a, Sec61b, Sec61g, Secisbp2, Seh1l, Senp7, Senp8, Sephs1, Sephs2, Serinc4, Serpind1, Sertad1, Sertad2, Sertad3, Sestd1, Setd7, Sf3b4, Sft2d3, Sfxn3, Sh2b1,
Sh3bp4, Sh3bp5l, Sh3pxd2a, Sh3rf1, Shisa4, Sigmar1, Sipa1l2, Sir2l1, Sirt4, Sirt6, Six1, Six5, Skap2, Slc12a7, Slc15a4, Rfc1, Slc23a2, Slc23a3, Slc25a16, Slc25a2, Slc25a22, Slc25a25, Slc25a29, Slc25a30, Slc25a32,
Slc25a36, Slc25a39, Slc25a4, Slc25a5, Slc26a1, Slc26a6, Slc29a1, Slc29a2, Slc33a2, Slc35b1, Slc35c1, Slc36a1, Sat2, Slc39a1, Slc39a3, Slc39a5, Slc41a3, Slc46a1, Slc61a1, Slc8a2, Slc9a1, Slc9a9, Smap1, Smtn, Smurf1,
Smyd4, Snai1, Snai2, Snap29, Snn, Snrk, Snrpd2, Snrpf, Snrpg, Snx10, Snx4, Snx8, Snx9, Soat2, Socs7, Sod2, Sox11, Sox4, Sox9, Sp3, Sp7, Spag7, Spast, Spata24, Spata2l,
Spata6, Spin1, Spock2, Spon2, Spopl, Spr, Spred3, Spry2, Spryd4, Add1, Srm, Srp19, Srp72, Srxn1, Ssh3, Sspn, Ssrp1, Ssx2ip, Stam2, Star, Stard3, Stard3nl, Stbd1, Stim1, Stk16,
Stk36, Stk38, Stk38l, Stmn1, Ston1, Strbp, Strn4, Stxbp4, Suclg1, Sumo1, Supt4a, Syce1l, Syf2, Tacc1, Tacc2, Taf10, Tapbp, Tas1r3, Tbc1d12, Tbc1d22a, Tbc1d24, Tbcb, Tbcc, Tbccd1, Tbcel,
Tbxa2r, Tceal8, Tcf7, Tcta, Tdrd3, Tead1, Tead3, Tef, Tesk1, Tet1, Tgfb1, Tgfb1i1, Tgfbrap1, Thada, Thap1, Thg1l, Thoc5, Timm10, Timm50, Timp1, Tirap, Tln2, Tlr2, Tlr5, Tm2d2,
Tm2d3, Tm7sf3, Tm9sf1, Tmed3, Tmed9, Tmeff1, Tmem101, Tmem106c, Tmem119, Tmem132a, Tmem134, Tmem143, Tmem147, Tmem14c, Tmem151a, Tmem176a, Tmem176b, Tmem177, Tmem185b, Tmem186, Tmem190, Tmem201, Tmem203, Tmem205, Tmem214,
Tmem33, Tmem45a, Tmem67, Tmem69, Tmem86a, Tmem9b, Tmod4, Tmsb4x, Tmtc3, Tmx1, Tnfaip8, Tnfrsf18, Tnfrsf25, Tnfsf13, Tnnc1, Tnrc6b, Tob1, Toe1, Tomm20, Tomm40l, Tomm5, Tomm7, Topbp1, Topors, Tor1a,
Tor2a, Tox4, Tpk1, Tppp3, Traf3ip2, Trak1, Trap1, Trappc2l, Trappc5, Trdmt1, Triap1, Trib3, Trim2, Trim21, Trim33, Trim47, Trim56, Trim65, Trip13, Trip6, Trmt2b, Troap, Tsc22d2, Tsc22d3, Tsfm,
Tspyl1, Tspyl2, Tssk2, Tstd1, Ttc3, Ttc7b, Ttll11, Tuba1a, Tuba1b, Tubgcp2, Tusc2, Twist1, Txlnb, Txndc17, Txnl4b, Tysnd1, Tyw2, Uap1l1, Ubb, Ubc, Ube2g1, Ube2g2, Ube2j1, Ube2o, Ube2q1,
Ube2q2, Ube2s, Ube3a, Ubl5, Ubqln1, Ubtd2, Ubxn1, Ufm1, Ugcg, Ulk3, Unc119, Unc13c, Unc13d, Uqcr10, Uqcrb, Uqcrfs1, Uqcrq, Usf2, Usp19, Usp25, Usp32, Ust, Utp23, Utp3, Uvrag,
Vamp2, Vamp8, Vgll4, Vim, Vma22, Vps37b, Vps37c, Vps37d, Vps53, Vps8, Wac, Wbp1, Wdfy2, Wdr1, Wdr13, Wdr41, Wdr90, Wfikkn1, Wfs1, Wnt10b, Wsb1, Xiap, Xpo4, Xpo5, Xrcc1,
Yif1a, Yrdc, Yy2, Zbtb12, Zbtb25, Zbtb33, Zbtb37, Zbtb38, Zbtb39, Zbtb6, Zbtb9, Zc3h10, Zc3h12a, Zc3h6, Zcchc14, Zcchc9, Zdhhc20, Zdhhc24, Zdhhc7, Zfp28, Zfp36l1, Zfp41, Zfp57, Zfp62, Zmat2,
Zmiz2, Zmym4, Zmynd10, Znhit1, Zranb1, Zrsr2, Zscan12, Zswim1, Zxda, Zzef1
